# acrodermatitis enteropathica

Organism: Mus musculus
Source: Rat Genome Database disease ontology annotations
Evidence codes: IAGP association of genotype and phenotype; ISO sequence orthology

A metal metabolism disorder characterized by dermatitis around bodily openings and the tips of fingers and toes, alopecia and diarrhea and has material basis in mutation in the SLC39A4 gene that encodes a zinc uptake protein and results in zinc deficiency.

Genes annotated directly (1):
- Slc39a4 (solute carrier family 39 (zinc transporter), member 4): IAGP from MouseDO; ISO from OMIM; ISO from ClinVar PMID:12032886; 2 more

Identifier: DOID:0050605
Synonyms: Acrodermatitis enteropathica zinc deficiency type; AEZ
Parent terms: is a acrodermatitis; is a metal metabolism disorder; is a Zinc Deficiency
